Organism: Homo sapiens
Source: Harmonizome dataset Sanger Dependency Map Cancer Cell Line Proteomics
Set type: cell line
Association: gene-cell line associations by differential expression of genes across cell lines
Measurement: protein expression by mass spectrometry

Higher abundance (100):
ABL1, ABRACL, ACBD6, AMPD2, ANKRD27, ARHGEF12, ARHGEF6, AVEN, BCR, BID, BOLA3, C12orf57, C8orf88, CA2, CACYBP, CCS, CDK5R2, CHRAC1, CLEC2B, CLNS1A, COPD2, CRCP, CRKL, CUTA, DIAPH1,
DRD2, DRG2, EDF1, EFR3A, ERI1, ESAM, FCRLA, FDFT1, FKBP5, FRMD4A, GINS4, GPATCH8, GSDMD, GTSF1, HGH1, HK2, HPSE, HYPK, IDI1, LAP3, LIMD1, LINC01254, LOC100507393, LOC101929615, LSM1,
LSM2, LSM3, LSM7, MAP1A, MMRN1, MORC4, NUP62, OTUD6B, PALS1, PBK, PCM1, PDCD5, PI4KA, POLE3, POLR1C, POLR1D, POMP, PPM1F, PPP2R2A, PPP6R1, PTPRU, RANBP9, REPS1, RGS10, RNF181,
RPL15P19, SACK1H, SH3BGRL3, SH3GLB1, SIGLEC12, SLC19A1, SLC38A1, SMC1B, SNAP29, SSNA1, STAT2, STAU2, STIP1, SUGT1, TPD52, TRIM16, TWSG1, UBE2V2, UVRAG, VASP, WNK1, YY1, ZC3H15, ZC3H6, ZNF706

Lower abundance (100):
ABHD10, ACAD9, ADD3, ANKFY1, ANXA5, AP3S2, APMAP, AQR, ATP6V0A1, BRAP, CCDC137, CDK5, CEP250, CLN5, CTCF, CTNNB1, DDX23, DHX37, DNAAF10, EIF4A3, FAM168A, GOSR2, HACL2, HIP1, INTS1,
ITPR3, KIAA0586, KIAA2013, KLF5, LAMTOR3, LIG3, LNPEP, LOC101928860, LRRC34, MESTP1, MGME1, MMGT1, MOSPD2, MRPL15, MRPL21, MRPL3, MRPL34, MRPL4, MRPL44, MRPS24, MRPS25, MRPS7, MTIF2, MTX2, MYH10,
MYOZ2, NBAS, NOC2L, NOL10, NOL9, NOP56, NSUN4, NUP160, NUP205, NUP37, PDF, PLCG1, PPOX, PRKAG1, PRKCD, PRPF6, PRPF8, PTBP1, PTPN2, PXMP2, QRSL1, RAD21, RANBP2, RMDN1, RMDN3,
SCO1, SLC25A12, SLC25A13, SMARCAL1, SMC1A, SMIM20, SMPDL3B, SNRNP200, SPCS3, STX5, STXBP2, SUN5, SUPT7L, SYK, SYT11, TAF5, TELO2, TFB1M, TIMM44, TMEM192, TP53, VAMP2, WDR3, XAB2, ZNF462

Set: KCL-22
cell line derived from Chronic Myelogenous Leukemia Metastasis (Cell Model Passports, SIDM01004)
Link: https://cellmodelpassports.sanger.ac.uk/passports/SIDM01004
